Set: Laband syndrome
Species: Homo sapiens
Database: Enrichr library Rare Diseases AutoRIF Gene Lists
Set type: genes associated with a disease
Resource: https://amp.pharm.mssm.edu/geneshot/

Genes (15):
ATP6V1B2, JAG1, KCNH1, ABCC2, CACNA2D1, STK36, WNT5A, INS, ABCB11, ERCC4, LRTM1, HGF, MYO5B, ERC2, CACNA2D3
